Organism: Xenopus tropicalis
Source: Alliance of Genome Resources disease annotations
Evidence codes: IEA electronic annotation

Associated genes (1):
- akt1 (AKT serine/threonine kinase 1): implicated via orthology, IEA based on AKT1 (Hsa)

Disease: Cowden syndrome 6
A Cowden syndrome that has material basis in heterozygous mutation in the AKT1 gene on chromosome 14q32.3.
Identifier: DOID:0081002
Synonyms: Cowden disease 6; CWS6
Parent terms: is a autosomal dominant disease; is a Cowden syndrome
